Organism: Schizosaccharomyces pombe
Source: Gene Ontology annotations
Aspect: molecular function
Evidence codes: IDA direct assay

Shown not to apply (1):
- yak3 (aldose reductase ARK13 family YakC, implicated in cellular detoxification from family members): enables, IDA PMID:12359080

GO term: pyridoxal 4-dehydrogenase activity
Catalysis of the reaction: NAD+ + pyridoxal = 4-pyridoxolactone + H+ + NADH.
Identifier: GO:0050235
Parent terms: is a oxidoreductase activity, acting on the CH-OH group of donors, NAD or NADP as acceptor
